Organism: Xenopus laevis
Source: Gene Ontology annotations
Aspect: biological process
Further genes annotated only to more specific terms: 574
Evidence codes: ISS sequence or structural similarity; TAS traceable author statement

Genes annotated directly (4):
- smurf1.L (SMAD specific E3 ubiquitin protein ligase 1 L homeolog): acts upstream of or within, TAS PMID:10458166
- ube2m.L (ubiquitin conjugating enzyme E2M L homeolog): acts upstream of or within, ISS
- loxl2.L (lysyl oxidase like 2 L homeolog): acts upstream of or within, ISS
- ntaq1.S (N-terminal glutamine amidase 1 S homeolog): acts upstream of or within, ISS

GO term: protein modification process
The covalent alteration of one or more amino acids occurring in proteins, peptides and nascent polypeptides (co-translational, post-translational modifications). Includes the modification of charged tRNAs that are destined to occur in a protein (pre-translation modification).
Identifier: GO:0036211
Synonyms: cellular protein modification process; process resulting in protein modification; protein modification
Parent terms: is a protein metabolic process; is a macromolecule modification
Child terms with annotated genes: protein phosphorylation (23); protein dephosphorylation (6); protein lipidation (2); protein deglycosylation (4); protein alkylation (8); protein nitrosylation (1); protein histidyl modification to diphthamide (5); protein hydroxylation (3); protein oxidation (1); peptidyl-arginine modification (1); peptidyl-glutamic acid modification (5); peptidyl-glycine modification (2); peptidyl-lysine modification (29); peptidyl-proline modification (1); N-terminal protein amino acid modification (4); protein deacylation (2); protein acylation (9); post-translational protein modification (498); protein delipidation (3); protein de-ADP-ribosylation (6)
